Relations of Homo sapiens SF3B5 in MSigDB transcription factor motif sets, through Pathway Commons

SF3B5 has its expression controlled by PAX4.